# SW837 LARGE INTESTINE

Organism: Homo sapiens
Source: Enrichr library Cancer Cell Line Encyclopedia
Set type: genes highly expressed in a cancer cell line relative to other lines
Resource: https://portals.broadinstitute.org/ccle/home

Genes (87):
ALPG, APRG1, BOD1L2, BRCC3, C1QC, CARNS1, CCL27, CCNQ, CETN2, CLRN3, CYB5B, DSPP, EDAR, ENPP7, F13B, FAM238C, FGF19, GABRA3, GAN, GARIN4, GOT1L1, H1-8, HMGB3, IFNE, KIF20B,
KLK11, KRT23, KRTAP3-1, LILRA4, LINC00304, LINC00314, LOC100130452, LOC100505570, LOC100505659, LOC100505983, LOC100506245, LOC100506272, LOC100506368, LOC100506418, LOC100506425, LOC100506553, LOC100506642, LOC100506790, LOC100507410, LOC100507419, LOC127841, LOC149134, LOC254099, LOC727869, LOC91948,
LRTM2, MECP2, MMP7, MTCP1, NDNF, NSDHL, NXF5, OOEP, PASD1, PATE1, POU3F4, PRAP1, PSORS1C2, RP11-165H20.1, RPL10, SBSPON, SCNN1A, SCT, SLC10A3, SLC1A3, SLC6A20, SNORD8, SPAG8, SPMIP5, STOX1,
TAC4, TMEM185A, TSPEAR-AS1, UBL4A, VBP1, VMA21, WDR31, WFDC10A, WNT11, ZNF485, ZXDA, ZXDB
